Transcription factor: NFYC (nuclear transcription factor Y subunit gamma) (part 1 of 2)
Species: Homo sapiens
Database: UniBind robust binding sites
Method: ChIP-seq peaks with a well-placed motif match, within 1000 bases of a transcription start site; from most of the collection's experiments

Genes with a site, most supported first (5631):
LINC01409, ENSG00000291215, ISG15, HES4, SDF4, B3GALT6, INTS11, CPTP, CCNL2, MRPL20-AS1, ATAD3B, ATAD3A, ENSG00000290854, PRKCZ, PRKCZ-DT, MORN1, RER1, PRXL2B, ENSG00000289610, TPRG1L, AL513320.1, WRAP73, C1orf174, LINC01134, KCNAB2,
NPHP4, GPR153, ACOT7, AL031848.2, ZBTB48, ENSG00000228750, CAMTA1, ENSG00000237436, ERRFI1, ENSG00000238290, ENSG00000289914, SLC25A33, TMEM201, CTNNBIP1, LZIC, NMNAT1, AL357140.2, UBE4B, KIF1B, PGD, SRM, MTOR, AL031291.1, RNU5E-1, RNU5E-4P,
AL021155.5, MIIP, VPS13D, PRDM2, KAZN-AS1, TMEM51-AS2, FHAD1, DNAJC16, SLC25A34, ENSG00000237938, FBLIM1, SRARP, EPHA2, SPATA21, MST1L, ENSG00000290851, ARHGEF10L, ALDH4A1, CAPZB, RNF186, LOC124903871, DDOST, SH2D5, AL663074.1, HP1BP3,
ECE1, ENSG00000285794, HNRNPR, ZNF436, ZNF436-AS1, TCEA3, E2F2, HMGCL, FUCA1, PNRC2, IFNLR1, SRRM1, AL445648.1, RUNX3, SYF2, AL031432.4, RHCE, MACO1, MAN1C1, STMN1, MIR3917, EXTL1, PDIK1L, CNKSR1, CEP85,
SH3BGRL3, UBXN11, HMGN2, RPS6KA1, GPN2, NR0B2, NUDC, TRNP1, TENT5B, WDTC1, ENSG00000224311, TMEM222, GPR3, WASF2, RPA2, AL353622.2, SESN2, EPB41, LINC01756, LINC01778, SNRNP40, ZCCHC17, FABP3, TINAGL1, ENSG00000229167,
PEF1, ENSG00000235790, AC114488.3, KPNA6, TXLNA, IQCC, ENSG00000224066, EIF3I, TMEM234, HDAC1, ENSG00000254553, ZBTB8B, RBBP4, TSLIG1, AK2, AZIN2, ZNF362, PHC2, ZSCAN20, SFPQ, NCDN, KIAA0319L, CLSPN, AGO1, MNMIP1,
OSCP1, MRPS15, MEAF6, AIRIM, MTF1, POU3F1, MIR3659HG, RRAGC, RRAGC-DT, MACF1, BMP8A, HPCAL4, BMP8B, LOC101929536, MFSD2A, TMCO2, SMAP2, NFYC, ENSG00000272145, CITED4, CTPS1, ENSG00000204060, ENSG00000287587, RIMKLA, CCDC30,
YBX1, ENSG00000285728, ZNF691, ZNF691-DT, ENSG00000288955, SLC2A1, SLC2A1-DT, CDC20, CDC20-DT, ELOVL1, ENSG00000288772, MED8, SZT2, HYI, HYI-AS1, KDM4A, ENSG00000284989, ST3GAL3, ENSG00000236200, LOC107984948, DMAP1, ERI3, TMEM53, ARMH1, KIF2C,
PTCH2, ENSG00000226499, TOE1, MUTYH, TESK2, ENSG00000288208, GPBP1L1, TMEM69, PIK3R3, RAD54L, ENSG00000225779, DMBX1, EFCAB14, PDZK1IP1, STIL, ENSG00000235105, CDKN2C, FAF1, OSBPL9, NRDC, LOC100652967, SCP2, GLIS1, TCEANC2, TMEM59,
MRPL37, CYB5R5, SSBP3, ENSG00000287582, FAM151A, PARS2, DHCR24, ENSG00000233203, AC096536.2, JUN, LOC101926907, ENSG00000290013, FGGY, HSD52, HOOK1, NFIA, USP1, ATG4C, ROR1, DEPDC1, DEPDC1-AS1, CTH, RABGGTB, AK5, SPATA1,
GNG5, ENSG00000284882, SSX2IP, DNAI3, ZNHIT6, ODF2L, HS2ST1, SELENOF, KYAT3, RBMXL1, LOC105378842, ENSG00000289582, GBP5, LRRC8B, AL596214.1, LRRC8D, ENSG00000272931, ZNF326, ENSG00000228175, ZNF644, HFM1, CDC7, TGFBR3, BTBD8, TMED5,
CCDC18, BCAR3, ARHGAP29, ARHGAP29-AS1, CNN3, ENSG00000235501, SNX7, ENSG00000280040, DBT, ENSG00000230287, VAV3, PRPF38B, ENSG00000290126, STXBP3, GPSM2, CLCC1, WDR47, PSRC1, SORT1, PSMA5, LOC124900436, RBM15, RBM15-AS1, LRIF1, AL360270.3,
INKA2, INKA2-AS1, CTTNBP2NL, LRIG2, LRIG2-DT, MAGI3, DCLRE1B, AP4B1, OLFML3, TRIM33, DENND2C, LOC105378920, TTF2, CD101-AS1, TRIM45, TENT5C, TENT5C-DT, WDR3, GDAP2, WARS2, WARS2-AS1, PHGDH, SRGAP2C, RUMY2, AL592494.1,
EMBP1, AL592494.2, RNVU1-26, GPHRA, NBPF25P, LIX1L-AS1, RBM8A, ENSG00000280778, ENSG00000289565, LIX1L, POLR3GL, ANKRD34A, TXNIP, LOC124904634, RPL7AP15, LINC00624, GPHRB, H2BC18, H3C13, H2AC20, H2BC21, VPS45, ENSG00000285184, ANP32E, RNU2-17P,
CA14, AC242988.1, APH1A, C1orf54, CIART, ENSG00000289041, RPRD2, TARS2, FALEC, ENSG00000203804, ENSG00000289457, ENSA, LOC112268239, GOLPH3L, ARNT, ANXA9, PRUNE1, MINDY1, PIP5K1A, PSMD4, ZNF687, ZNF687-AS1, PI4KB, AL391069.3, RFX5,
RFX5-AS1, POGZ, CGN, TUFT1, AL365436.2, TDRKH, TDRKH-AS1, S100A16, S100A1, S100A13, ILF2, GATAD2B, LOC101928059, SLC39A1, AL358472.4, CREB3L4, CFAP141, ENSG00000287064, PBXIP1, SHC1, CKS1B, FLAD1, ZBTB7B, ENSG00000289103, EFNA4,
EFNA4-EFNA3, SLC50A1, GBA1, SCAMP3, FDPS, RUSC1, RUSC1-AS1, MSTO1, AL353807.2, ENSG00000203761, GON4L, SYT11, KHDC4, PMF1, PMF1-BGLAP, TSACC, CCT3, MIR9-1HG, MEF2D, ENSG00000288835, IGSF9, KCNJ10, PEX19, F11R, KLHDC9,
USP21, AL590714.1, PPOX, ENSG00000290115, ADAMTS4, NDUFS2, TOMM40L, PCP4L1, CFAP126, ENSG00000288670, UAP1, ENSG00000259788, AL356441.1, ENSG00000234142, TADA1, CREG1, MPZL1, ADCY10, MPC2, DCAF6, ATP1B1, BLZF1, NME7, SLC19A2, Z99572.1,
SCYL3, GORAB, GORAB-AS1, VAMP4, METTL13, SUCO, DARS2, CENPL, FAM20B, SOAT1, LINC02818, CEP350, AL353708.1, STX6, IER5, ENSG00000289589, GLUL, SMG7, SMG7-AS1, RGL1, ARPC5, EDEM3, IVNS1ABP, HMCN1, TPR,
RGS2, ASPM, ENSG00000229989, NR5A2, ZNF281, KIF14, INAVA, KIF21B, AL358473.1, TMEM9, LAD1, AC119427.1, IPO9, IPO9-AS1, LMOD1, TIMM17A, ELF3, ENSG00000234678, AL691482.3, UBE2T, ENSG00000228288, AC098934.4, ACTG1P25, ENSG00000291234, CYB5R1,
TMEM183A, BTG2, BTG2-DT, ZC3H11A, PPP1R15B, ENSG00000288934, DSTYK, TMCC2, NUAK2, NUCKS1, RAB29, SLC41A1, ENSG00000286619, RUMY1, SRGAP2, AC244034.2, C1orf116, PFKFB2, YOD1, CD46, ENSG00000203709, ENSG00000289071, SLC30A1, ENSG00000288738, NEK2,
NEK2-DT, DTL, INTS7, PPP2R5A, LINC02608, FLVCR1, FLVCR1-DT, VASH2, CENPF, AL450990.1, IARS2, MTARC1, ENSG00000286231, HLX, HLX-AS1, ENSG00000289142, DUSP10, TAF1A, TAF1A-AS1, MIA3, DISP1, SEPTIN7P13, ENSG00000291068, NVL, CNIH4,
LBR, LOC102723834, SRP9, PYCR2, ENSG00000255835, H3-3A, ENSG00000272562, COQ8A, ZNF678, ENSG00000280157, AL136379.1, IBA57, TRIM11, AL139288.1, URB2, TAF5L, GALNT2, COG2, SIPA1L2, AL357972.1, COA6, COA6-AS1, ENSG00000228044, LINC01348, ARID4B,
GGPS1, TBCE, LYST, ENSG00000235371, ERO1B, MTR, AL365184.1, FH, CEP170, ZBTB18, ENSG00000289055, CNST, ZNF695, ZNF670-ZNF695, ZNF670, ZNF669, ENSG00000286747, ENSG00000290683, ZNF672, LARP4B, GTPBP4, AL359878.1, WDR37, IDI1, PITRM1,
KLF6, ENSG00000288755, AKR1C2, U8, AKR1C3, LOC124900291, NET1, GDI2, AL596094.1, ENSG00000240180, FBH1, ANKRD16, PFKFB3-AS1, GATA3-AS1, UPF2, DHTKD1, MCM10, PHYH, SEPHS1, ENSG00000289585, CDNF, HSPA14, MSANTD7, DCLRE1C, ACBD7,
RSU1, LOC105376435, SKIDA1, AL358780.1, KIAA1217, ARHGAP21, GPR158, MPP7, ENSG00000282996, BAMBI, RNA5SP308, ENSG00000289412, ARHGAP12, KIF5B, Y_RNA, EPC1, ENSG00000228816, FZD8, ZNF33A, HSD17B7P2, ENSG00000290535, SEPTIN7P9, LINC00839, HNRNPF, SNORD3J,
RASSF4, TMEM72-AS1, AL353801.3, ZFAND4, MAPK8, ENSG00000236944, AL731537.2, ZWINT, LOC124902546, BICC1, CDK1, ENSG00000224301, AC022387.2, DNAJC12, SIRT1, DDX50, KIFBP, TSPAN15, TYSND1, LRRC20, PSAP, DDIT4, DDIT4-AS1, MICU1, MCU,
BMS1P4-AGAP5, GLUD1P3, BMS1P4, ENSG00000290737, CHCHD1, ENSG00000288823, ADK, ZNF503, ZNF503-AS2, AC010997.3, RPS24, LINC00856, AC012560.1, GHITM, CCSER2, WAPL, WAPL-DT, LIPA, PANK1, AL157400.1, KIF20B, AL157400.3, RPP30, PCGF5, PPP1R3C,
KIF11, HHEX, AL358613.2, CEP55, TBC1D12, SORBS1, TCTN3, CCNJ, TLL2, ARHGAP19, ARHGAP19-SLIT1, ZDHHC16, EXOSC1, MORN4, PI4K2A, AVPI1, PYROXD2, GOT1, GOT1-DT, SLC25A28, ENSG00000260475, ENTPD7, AL133353.1, DNMBP, ERLIN1,
SCD, ENSG00000231188, OLMALINC, ENSG00000289301, SLF2, AL138762.1, SFXN3, PDZD7, POLL, DPCD, LDB1, ELOVL3, PITX3, GBF1, NFKB2, SLC68A1, ACTR1A, TRIM8, ARL3, SFXN2, ENSG00000166272, CNNM2, LOC107984265, PDCD11, ATP5MK,
SH3PXD2A, CFAP43, ADD3, ADD3-AS1, PDCD4, ENSG00000203497, SHOC2, BBIP1, ACSL5, CCDC186, MIR2110, PDZD8, ENSG00000258114, FAM204A, LINC00867, NANOS1, LINC03036, ENSG00000289966, FGFR2, HMX2, BUB3, OAT, AL731577.2, ENSG00000289280, MKI67,
C10orf143, LINC01164, PPP2R2D, BNIP3, LRRC27, PRAP1, IFITM3, B4GALNT4, HRAS, RASSF7, LMNTD2, MIR210, MIR210HG, TALDO1, GATD1, GATD1-DT, RPLP2, PNPLA2, AP006623.1, AP2A2, BRSK2, DUSP8, KRTAP5-AS1, IGF2, KCNQ1OT1,
NAP1L4, ZNF195, STIM1, STIM1-AS1, AC090587.2, MIR4687, RRM1, TRIM5, FHIP1B, CNGA4, ZNF214, NLRP14, PPFIBP2, SYT9-AS1, EIF3F, DENND2B, AKIP1, DENND5A, ZNF143, ZNF143-AS1, WEE1, SBF2, EIF4G2, LOC101928053, ZBED5,
ZBED5-AS1, GALNT18, MICAL2, PARVA, BMAL1, ENSG00000290083, CYP2R1, NUCB2, KCNJ11, TMEM86A, ZDHHC13, E2F8, NAV2, ENSG00000270607, FANCF, SVIP, AC006299.1, LGR4, KIF18A, METTL15, ELP4, IMMP1L, CD59, ABTB2, CAT,
FJX1, LRRC4C, HSD17B12, PRDM11, ENSG00000254497, LOC100507384, CRY2, PEX16, MDK, CHRM4, CKAP5, LRP4-AS1, ARFGAP2, DDB2, FNBP4, TIMM10, MIR130AHG, ZDHHC5, MED19, TMX2, TMX2-CTNND1, CTNND1, LPXN, ZFP91, ENSG00000255073,
GLYATL1-AS1, FAM111B, ENSG00000289635, FAM111A, FAM111A-DT, LOC100422399, OSBP, ENSG00000255139, VPS37C, LRRC10B, MIR4488, MYRF-AS1, FADS1, MIR1908, FADS2, FADS3, BEST1, FTH1, ENSG00000279491, INCENP, AP002793.1, EEF1G, ENSG00000289562, TUT1, ENSG00000255508,
MTA2, GANAB, INTS5, SNORA57, CSKMT, ENSG00000255432, C11orf98, LBHD1, UQCC3, TTC9C, HNRNPUL2, HNRNPUL2-BSCL2, ZBTB3, POLR2G, TAF6L, AP001160.2, STX5, STX5-DT, SPINDOC, MARK2, NAA40, STIP1, ENSG00000289486, TRPT1, NUDT22,
DNAJC4, BAD, GPR137, SF1, ENSG00000269038, CDC42BPG, EHD1, ATG2A, ARL2, ARL2-SNX15, TM7SF2, AP003068.1, SYVN1, SPDYC, ENSG00000255200, CDC42EP2, FRMD8, ENSG00000279243, AP000769.6, ENSG00000290061, PCNX3, SIPA1, SNX32, CFL1, CCDC85B,
YIF1A, BRMS1, B4GAT1-DT, DPP3, ENSG00000255517, ZDHHC24, ACTN3, RBM14, RBM14-RBM4, RBM4, LRFN4, PC, SYT12, POLD4, AP003419.2, RAD9A, AIP, CDK2AP2, ENSG00000289343, ENSG00000283257, NDUFS8, GLTC1, CHKA, ENSG00000255236, KMT5B,
PPP6R3, CPT1A, TPCN2, LINC02953, LINC01488, PPFIA1, ENSG00000289074, DHCR7, DHCR7-DT, KRTAP5-7, RNF121, XNDC1N, XNDC1N-ZNF705EP-ALG1L9P, NUMA1, LRRC51, LRTOMT, LAMTOR1, ANAPC15, FCHSD2, RAB6A, AP002770.1, PAAF1, COA4, UCP2, AP003717.4,
SPCS2, XRRA1, GDPD5, SERPINH1, UVRAG, ENSG00000255507, EMSY, EMSY-DT, AQP11, RSF1, AAMDC, INTS4, MIR4300HG, PRCP, DDIAS, PCF11, DLG2, TMEM126B, CCDC89, SYTL2, CTSC, LOC101929174, CEP295, MRE11, ANKRD49,
CWC15, KDM4D, SESN3, ENSG00000245552, FAM76B, CEP57, ENSG00000255376, CNTN5, CEP126, AASDHPPT, KBTBD3, SLC35F2, RAB39A, ACAT1, AP002433.1, NPAT, ATM, C11orf65, DDX10, ZC3H12C, CADM1, ZPR1, PCSK7, RNF214, CEP164,
AP000892.1, FXYD2, HMBS, H2AX, HINFP, CBL, RNF26, USP2, USP2-AS1, LOC105369527, ARHGEF12, SC5D, MIR100HG, RNU6-592P, BSX, HSPA8, AP000926.2, OR8A2P, NRGN, STT3A, ENSG00000149557, HYLS1, AP000842.1, FOXRED1, SRPRA,
DCPS, TIRAP-AS1, LOC101929473, ENSG00000287426, PRDM10, PRDM10-DT, APLP2, IGSF9B, VPS26B, NCAPD3, GLB1L2, SLC6A12, CCDC77, LOC105369595, RAD52, ERC1, AC004803.1, ENSG00000289832, ADIPOR2, FKBP4, ENSG00000256030, ITFG2-AS1, FOXM1, RHNO1, TULP3,
PARP11, FERRY3, RAD51AP1, AC005845.1, NCAPD2, MRPL51, IFFO1, RNU6-781P, COPS7A, AC125494.3, ENSG00000288814, MLF2, CDCA3, USP5, LRRC23, C12orf57, RNU7-1, PTPN6, LPCAT3, CLSTN3, AC018653.3, CLEC4C, SLC2A14, M6PR, LINC00612,
A2M-AS1, ENSG00000214826, LOC374443, GABARAPL1, SMIM10L1, AC134349.1, ETV6, MANSC1, DUSP16, GPR19, APOLD1, ATF7IP, ENSG00000244573, ENSG00000290040, H2AJ, ENSG00000289909, ART4, ERP27, STRAP, EPS8, RECQL, GOLT1B, CMAS, AC087239.1, ENSG00000289928,
ITPR2, MED21, PPFIBP1, CAPRIN2, LINC02387, RESF1, ENSG00000255760, FGD4, DNM1L, ABCD2, YAF2, PPHLN1, KANSL2, DDX23, RND1, RHEBL1, LMBR1L, TUBA1A, TUBA1C, ENSG00000258101, TROAP, PRPF40B, FMNL3, TMBIM6, NCKAP5L,
BCDIN3D-AS1, RACGAP1, FAM186A, TMT1A, ENSG00000289695, SLC11A2, LETMD1, TFCP2, DAZAP2, SLC4A8, SLC4A8-AS1, SCN8A, ENSG00000241146, TNS2-AS1, SPRYD3, ESPL1, SP1, TARBP2, AC023509.3, ATF7, ATF7-NPFF, HOXC13, HOXC10, ENSG00000251151, ENSG00000273049,
HOXC9, HOXC-AS1, HOXC6, CBX5, HNRNPA1, ENSG00000289154, COPZ1, ENSG00000289854, PDE1B, BLOC1S1, ENSG00000258311, GDF11, ORMDL2, SARNP, CDK2, PMEL, AC025162.1, SUOX, RPL41, ESYT1, AC034102.6, MYL6, MYL6B-AS1, SMARCC2, AC073896.4,
NABP2, COQ10A, CS, ENSG00000257303, ENSG00000144785, CNPY2, PAN2, STAT2, GLS2, ENSG00000285528, ATP5F1B, NEMP1, DDIT3, LOC128125814, PIP4K2C, ENSG00000287908, OS9, TSPAN31, CTDSP2, LINC03235, LRIG3, LRIG3-DT, AC078962.3, LEMD3, LOC124902953,
HELB, CAND1, SAXO6, ENSG00000256678, ENSG00000289595, AC020656.2, CCT2, MIR3913-1, MIR3913-2, FAABTP, KRR1, E2F7, LRRIQ1, TSPAN19, DUSP6, ATP2B1, ATP2B1-AS1, AC126175.2, ENSG00000289605, BTG1, ENSG00000245904, EEA1, ENSG00000257512, VEZT, FGD6,
METAP2, LINC02410, SNRPF, SNRPF-DT, TMPO, TMPO-AS1, SLC25A3, MIR1827, SCYL2, DEPDC4, GAS2L3, AC084398.2, NUP37, PARPBP, HSP90B1, TTC41P, MIR3652, NFYB, C12orf75, TMEM263, TMEM263-DT, MTERF2, PWP1, FICD, LINC01498,
ALKBH2, UNG, MVK, MMAB, FAM222A, GLTP, AC007834.1, TCHP, ANKRD13A, ENSG00000280426, ATP2A2, ENSG00000289311, GPN3, FAM216A, VPS29, RAD9B, ENSG00000278993, PHETA1, LINC02356, ALDH2, TRAFD1, DDX54, RITA1, DRC10, TPCN1,
LINC01234, ENSG00000257476, TBX3, TBX3-AS1, MED13L, AC079384.2, ENSG00000257883, SPRING1, RNFT2, PEBP1, LINC00934, CIT, RPLP0, PXN-AS1, RNU4-1, DYNLL1, NRAV, RNF10, LOC128071547, POP5, MLEC, SPPL3, ENSG00000286493, ANAPC5, RNF34,
ORAI1, TMEM120B, RHOF, LINC01089, LINC02985, MLXIP, ZCCHC8, AC127002.2, RSRC2, KNTC1, ENSG00000256044, MPHOSPH9, MTRFR, KMT5A, RILPL2, TCTN2, ATP6V0A2, DNAH10, CCDC92, AC073593.2, BRI3BP, AC122688.2, ENSG00000280117, AC122688.5, ENSG00000256128,
ENSG00000256906, ENSG00000256151, LINC01257, ENSG00000256209, AC137590.2, EP400P1, ENSG00000256943, AC148477.4, AC148476.1, AC131212.1, PXMP2, POLE, ENSG00000256632, CHFR, ENSG00000236617, ZNF891, ZNF10, ENSG00000256825, MPHOSPH8, ZMYM5, AL355001.2, ZMYM2, CRYL1, XPO4, ENSG00000180172,
ENSG00000289332, RNF6, AL138966.2, WASF3, LNX2, ENSG00000186184, PDX1, HMGB1, AL353648.1, HSPH1, FRY, AL138708.1, PDS5B, STARD13, AL627232.1, AL139383.1, SUPT20H, FOXO1, WBP4, AKAP11, ENSG00000276569, AL162713.2, TSC22D1, ENSG00000225727, SMARCE1P5,
SLC25A30, ENSG00000251015, ESD, CAB39L, SETDB2, RCBTB1, EBPL, ENSG00000176124, ATP7B, ALG11, MRPS31P5, CKAP2, CKAP2-DT, DIAPH3, TDRD3, ENSG00000230142, PCDH9, BORA, MZT1, KLF5, SLAIN1, MIR3665, NDFIP2, NDFIP2-AS1, SPRY2,
LINC00564, MIR17HG, DZIP1, DNAJC3, DNAJC3-DT, MBNL2, RAP2A, AL442067.3, IPO5, STK24, ENSG00000224418, ENSG00000260992, ENSG00000280734, CLYBL, AL137139.2, AL355338.1, TMTC4, ENSG00000289594, TPP2, BIVM, POGLUT2, BIVM-ERCC5, EFNB2, ING1, ENSG00000290808,
F10, CHAMP1, CCNB1IP1, OSGEP, APEX1, PNP, METTL17, NDRG2, AL161668.4, MIR6717, HNRNPC, CHD8, TOX4, RAB2B, TRAV10, LRP10, PRMT5, PRMT5-DT, ENSG00000280129, ACIN1, C14orf119, HOMEZ, BCL2L2, PPP1R3E, NGDN,
DHRS2, DCAF11, NRL, EMC9, NFATC4, NOVA1, NOVA1-DT, ENSG00000258038, DTD2, ENSG00000203546, ARHGAP5, ENSG00000258655, SPTSSA, BAZ1A, INSM2, BRMS1L, AL162311.3, LINC00609, MBIP, AL132857.1, PAX9, MIPOL1, PNN, PNN-AS1, DORIP1,
ENSG00000258633, FKBP3, FANCM, RPL36AL, MGAT2, L2HGDH, DMAC2L, TRIM9, RTRAF, NID2, TXNDC16, GPR137C, STYX, AL365295.1, AL163953.1, LINC02331, CDKN3, CGRRF1, GCH1, SOCS4, WDHD1, DLGAP5, FBXO34, FBXO34-AS1, PSMA3,
ARID4A, PSMA3-AS1, TIMM9, KIAA0586, LRRC9, AL133299.1, SIX1, SIX4, HIF1A, ENSG00000258777, ENSG00000288928, PPP2R5E, ENSG00000261242, WDR89, LOC105370532, ESR2, AL161756.1, MTHFD1, ENSG00000234911, HSPA2, HSPA2-AS1, FUT8, ENSG00000276116, GPHN, PALS1,
RDH11, ZFYVE26, RAD51B, ACTN1, ACTN1-DT, ENSG00000280073, PLEKHD1, AL157996.2, SMOC1, ENSG00000259033, MAP3K9, MAP3K9-DT, DPF3, RBM25, ENSG00000133961, AC005280.1, ACOT6, COQ6, FAM161B, ALDH6A1, LIN52, NPC2, ISCA2, RPS6KL1, PGF,
EIF2B2, ACYP1, AF111167.1, ENSG00000289340, ENSG00000259687, TTLL5, ERG28, TGFB3, POMT2, GSTZ1, SPTLC2, STON2, SEL1L, LINC02328, AL136501.1, ENSG00000283627, EFCAB11, ENSG00000259053, ENSG00000275198, LINC00642, LINC02317, LINC02321, RPS6KA5, TRIP11, ATXN3,
LGMN, UBR7, GON7, CCDC197, OTUB2, DDX24, IFI27L1, SERPINA6, SERPINA13P, DICER1, DICER1-AS1, GLRX5, SNHG10, AL137786.2, VRK1, CCNK, SETD3, CCDC85C, AL160313.1, YY1, ENSG00000258982, ENSG00000258504, AL157871.6, SLC25A29, WARS1,
WDR25, AL118558.3, ENSG00000289482, ZNF839, ANKRD9, LINC02323, RCOR1, CDC42BPB, ENSG00000289207, EIF5, ENSG00000291313, MARK3, CKB, ZFYVE21, XRCC3, PPP1R13B, PPP1R13B-DT, AHNAK2, CDCA4, PACS2, BRF1, TEDC1, ENSG00000234402, LOC283683, GOLGA6L2,
MKRN3, ENSG00000291258, ARHGAP11B-DT, ARHGAP11B, KLF13, ARHGAP11A, ENSG00000262728, ARHGAP11A-SCG5, FMN1, LOC105370759, CHRM5, EMC7, PGBD4, AC114546.2, ENSG00000175779, THBS1, FSIP1, LOC105370941, BMF, DISP2, ENSG00000289148, IVD, BAHD1, CCDC32, RPUSD2,
KNL1, GCHFR, ENSG00000251161, CHAC1, EXD1, CHP1, OIP5, NUSAP1, LOC105370791, EHD4, PLA2G4E-AS1, SNAP23, TTBK2, TMEM62, MAPDA, LCMT2, TP53BP1, MAP1A, PDIA3, CATSPER2P1, SERF2, MFAP1, FRMD5, B2M, PATL2,
TRIM69, SORD2P, TERB2, SLC28A2-AS1, AC051619.11, AFG2B, BLOC1S6, ENSG00000260170, AC090527.3, GALK2, COPS2, ENSG00000259467, GABPB1-IT1, USP8, RNU6-90P, MYO5C, ATOSA, LOC107983981, DNAAF4, DNAAF4-CCPG1, RFX7, MNS1, LINC03065, CCNB2, MYO1E,
RPL21P117, BNIP2, ENSG00000291257, AC087612.1, RAB8B, PCLAF, ENSG00000259316, PIF1, AC013553.3, RASL12, KBTBD13, DPP8, SLC24A1, INTS14, DENND4A, TIPIN, MAP2K1, SNORD16, SNORD18A, SMAD6, ENSG00000259347, ANP32A, KIF23, KIF23-AS1, RPLP1,
MIR629, LINC02204, UACA, GRAMD2A, NPTN, CD276, AC022188.1, AC090826.2, ARID3B, ENSG00000275527, SCAMP2, MPI, PPCDC, ENSG00000288901, PRMT2IP, SIN3A, IMP3, AC105020.6, ENSG00000187812, ENSG00000291009, ETFA, ISL2, TSPAN3, HMG20A, PEAK1,
ENSG00000260776, ENSG00000290665, ACSBG1, HYKK, ENSG00000261303, ST20-MTHFS, ENSG00000288604, ZFAND6, MIR549A, MIR4514, CFAP161, MEX3B, WHAMM, ZSCAN2, ENSG00000254779, LOC105370947, ENSG00000291159, NMB, SEC11A, AC012291.2, AKAP13, MIR7706, KLHL25, AEN, ENSG00000260123,
ENSG00000259699, POLG, POLG-DT, TICRR, WDR93, PEX11A, TTLL13, ENSG00000261147, ENSG00000214433, RN7SL736P, ZNF774, IQGAP1, BLM, CRTC3-AS1, RCCD1, ENSG00000258384, PRC1, ENSG00000258665, ENSG00000272888, ENSG00000288872, CHD2, MIR3175, ENSG00000259702, NR2F2, MIR1469,
LINC02253, ENSG00000251209, AC024651.2, ARRDC4, PGPEP1L, SYNM, ENSG00000259475, LYSMD4, RN7SL484P, ENSG00000259655, SPATA41, LINS1, ASB7, CHSY1, SELENOS, SNRPA1, SNRPA1-DT, POLR3K, SNRNP25, MRPL28, RAB40C, RPUSD1, CHTF18, UBE2I, AC120498.9,
BAIAP3, UNKL-AS1, TELO2, CRAMP1, IFT140, JPT2, NUBP2, SPSB3, HAGH, FAHD1, MSRB1, SNORA10, RPS2, ENSG00000255198, ENSG00000255513, SNORA78, TRAF7, SNORD60, SNHG19, ENSG00000281010, PGP, RNPS1, ENSG00000260778, CCNF, CEMP1,
MIR3178, PDPK1, ENSG00000260565, LOC101929566, FLYWCH2, ENSG00000289222, PAQR4, PKMYT1, AC004233.3, ENSG00000289281, LOC124903629, ZNF213, ZNF213-AS1, ZNF200, LINC00921, ENSG00000290183, ZNF263, AC025283.2, ZNF174, ZSCAN32, NAA60, ZNF597, ENSG00000263212, IFT38, LINC01569,
PAM16, VASN, CORO7-PAM16, CORO7, DNAJA3, MGRN1, NUDT16L1, DNAAF8, ANKS3, ROGDI, UBN1, GLYR1, ENSG00000285567, ENSG00000261811, ABAT, CARHSP1, CARHSP1-DT, HAPSTR1, ATF7IP2, DEXI, RMI2, LOC105371083, SNN, ZC3H7A, AC010654.1,
AC010333.3, CPPED1, MIR193BHG, KIAA2013P1, RRN3, ENSG00000260735, NDE1, CEP20, ENSG00000279415, ABCC6P1, AC136618.1, ARL6IP1, ENSG00000260342, SMG1, ENSG00000260352, GDE1, ACSM3, ABCA15P, ENSG00000283421, METTL9, OTOA, UQCRC2, AC092119.2, CDR2, CDR2-DT,
OTOAP1, LOC112268176, UBFD1, EARS2, PALB2, DCTN5, PLK1, ENSG00000262587, LCMT1P1, AC133552.5, LCMT1, LCMT1-AS1, KDM8, NSMCE1, NSMCE1-DT, IL21R, KATNIP, GTF3C1, XPO6, ENSG00000288656, ENSG00000289755, ENSG00000289756, ATXN2L, AC145285.6, NFATC2IP,
ENSG00000205534, ENSG00000279583, KIF22, MAZ, AC009133.4, SEZ6L2, ASPHD1, LOC112694756, YPEL3, YPEL3-DT, TBC1D10B, ZNF771, DCTPP1, ZNF768, ENSG00000278922, ZNF688, AC002310.2, ZNF785, AC093249.2, ZNF689, ENSG00000289491, ENSG00000288983, PRR14, FBRS, PHKG2,
RNF40, CFAP119, CTF1, VKORC1, ENSG00000255439, KAT8, AC135050.5, TGFB1I1, ENSG00000280132, AC074050.2, CLUHP3, KRABD5, ZNF267, SHCBP1, VPS35, ORC6, ABCC11, AC026470.2, ENSG00000262950, AC007861.2, ZNF423, AC007603.1, CNEP1R1, ENSG00000261092, NKD1,
CYLD, CYLD-AS1, MIR3181, LINC02128, AC025810.1, SALL1, LOC105371256, TOX3, CHD9, LINC02169, IRX3, AC007491.1, OGFOD1, NUDT21, MT1G, NUP93, NUP93-DT, HERPUD1, RSPRY1, PSME3IP1, ARL2BP, CCDC102A, KATNB1, NDRG4, CNOT1,
ENSG00000245768, AC012325.1, ENSG00000260851, PDP2, ENSG00000288854, MATCAP1, FHOD1, ATP6V0D1, ATP6V0D1-DT, ACD, PARD6A, TSNAXIP1, RANBP10, PSKH1, ENSG00000289991, DPEP2, ENSG00000289618, NFATC3, AC020978.4, PLA2G15, CDH3, CDH3-AS1, CDH1, CYB5B, NQO1,
NQO1-DT, ENSG00000291265, AARS1, DDX19B, VAC14, ZNF19, HP, DHX38, TXNL4B, ZFHX3-AS1, LINC01572, AC004943.3, RFWD3, TMPOP2, FA2H, WDR59, LDHD, BCAR1, TMEM170A, ENSG00000261717, ENSG00000291051, TMEM231, MON1B, ENSG00000278862, NUDT7,
WWOX-AS2, LOC112268165, MAF, LINC01229, MAFTRR, GCSH, ENSG00000260643, ENSG00000284512, GAN, ENSG00000289067, CMIP, AC099524.1, MLYCD, ADAD2, COTL1, AC025280.2, LINC02139, FOXC2, C16orf95, C16orf95-DT, ZCCHC14, ZCCHC14-DT, MIR5189, MVD, SNAI3-AS1,
SNAI3, RPL13, ENSG00000200084, SPATA2L, FANCA, TUBB3, AC092143.2, PRDM7, AC129507.3, ENSG00000262434, SLC43A2, PRPF8, AC130343.2, TLCD2, WDR81, MIR22HG, SERPINF1, DPH1, MNT, METTL16, EMC6, TAX1BP3, CAMKK1, ENSG00000229782, PSMB6,
SPAG7, AC004771.4, ZNF594, ZNF594-DT, NUP88, RPAIN, DERL2, MIS12, BTF3P14, PIMREG, SLC16A13, DLG4, GABARAP, ENSG00000279641, SLC2A4, YBX2, EIF5A, NEURL4, ENSG00000224647, PLSCR3, TMEM102, EIF4A1, ENSG00000264772, FXR2, SHBG,
SAT2, WRAP53, TP53, ENSG00000288748, ENSG00000288929, ENSG00000288993, PER1, BORCS6, AURKB, RANGRF, SLC25A35, MYH10, USP43, AC118755.2, DNAH9, ZNF18, ENSG00000289910, ELAC2, HS3ST3B1, ADORA2B, TTC19, ZSWIM7, UBB, SNHG29, ENSG00000277108,
MPRIP, AC104024.4, COPS3, ENSG00000290056, DRC3, TOM1L2, GID4, ATPAF2, MIEF2, SHMT1, PRPSAP2, ENSG00000289213, B9D1, MAPK7, ALDH3A2, ENSG00000233098, CCDC144NL, ENSG00000289453, MAP2K3, TMEM97, VTN, PIGS, SPAG5, ENSG00000227543, RPL23A,
SNORD42B, FAM222B, PIPOX, MYO18A, BLMH, CPD, ENSG00000264538, ENSG00000290928, RAB11FIP4, AC007923.1, COPRS, SUZ12, RHOT1, LNCMB1, CCT6B, ZNF830, RFFL, SLFN5, AC022916.1, ENSG00000289211, ENSG00000267321, TAF15, AC015849.2, LOC105371749, ZNHIT3,
GGNBP2, ACACA, SOCS7, EPOP, MIR4734, AC006449.6, MIR4726, PSMB3, PIP4K2B, SNORA21B, ENSG00000280177, CACNB1, FBXL20, AC005288.1, GRB7, CSF3, ENSG00000265799, MED24, CDC6, RARA, ENSG00000287644, TOP2A, SMARCE1, AC073508.3, KRT19,
EIF1, JUP, ACLY, RAB5C, ENSG00000267261, ENSG00000267658, STAT3, CAVIN1, ATP6V0A1, NAGLU, ENSG00000266929, MLX, PSMC3IP, AC067852.5, TUBG1, RETREG3, PLEKHH3, CNTD1, COA3, PSME3, BRCA1, NBR1, ENSG00000267002, ENSG00000279602, ETV4,
WHSC1L2P, MPP2, ATXN7L3, ATXN7L3-AS1, UBTF, AC003102.1, ENSG00000288877, RUNDC3A, GRN, FZD2, KIF18B, ENSG00000267334, NMT1, DCAKD, ACBD4, HEXIM1, AC142472.1, HEXIM2, ENSG00000224505, MAP3K14, ENSG00000267446, ENSG00000264070, ENSG00000291175, LINC02210, LINC02210-CRHR1,
KANSL1, ARL17B, ARL17A, WNT3, ENSG00000262879, CDC27, KPNB1, KPNB1-DT, SP2, ENSG00000264920, PNPO, ENSG00000234494, ENSG00000263798, CDK5RAP3, NFE2L1, NFE2L1-DT, SNX11, HOXB7, TTLL6, ATP5MC1, PHOSPHO1, FLJ40194, PHB1, SLC35B1, AC015795.1,
FAM117A, KAT7, DLX4, PDK2, CACNA1G, TOB1, TOB1-AS1, SPAG9, MBTD1, UTP18, MMD, AC003950.1, VEZF1, ENSG00000280233, DYNLL2, DYNLL2-DT, TSPOAP1-AS1, MTMR4, ENSG00000289147, PRR11, SKA2, YPEL2, MIR4729, TUBD1, RPS6KB1,
LOC100996660, AC025048.7, USP32, BCAS3, BRIP1, MED13, ENSG00000289293, TLK2, CYB561, ACE, ENSG00000264813, DCAF7, ENSG00000288894, MAP3K3, SNORD104, SNHG25, SNORA50C, ENSG00000281311, DDX5, CEP95, RGS9, APOH, RPL36AP48, AC007448.3, PITPNC1,
LOC124904047, KPNA2, WIPI1, PRKAR1A, SOX9, SOX9-AS1, ENSG00000227036, CDC42EP4, LINC02074, NHERF1, ENSG00000266036, MIR3615, NAT9, SLC38A12, FDXR, CDR2L, JPT1, SUMO2, NUP85, SLC25A19, GRB2, ENSG00000265342, TMEM94, LLGL2, ERLN,
RECQL5, SAP30BP, H3-3B, WBP2, FOXJ1, RNF157-AS1, RNF157, UBALD2, PRCD, LOC105274304, JMJD6, METTL23, MFSD11, SRSF2, MIR636, AC111182.1, TNRC6C, TK1, AFMID, ENGASE, CBX2, CBX8, CBX4, LINC01979, CHMP6,
BAIAP2, BAIAP2-DT, CEP131, TEPSIN, NDUFAF8, SLC38A10, RENO1, BAHCC1, ENSG00000278200, ENSG00000289140, ACTG1, FAAP100, CCDC137, OXLD1, HGS, ARL16, P4HB, ANAPC11, ALYREF, PCYT2, PYCR1, LRRC45, CENPX, DCXR, DCXR-DT,
FASN, AC132872.1, LINC01970, HEXD, OGFOD3, NARF, NARF-AS2, FOXK2, QTGAL, ENOSF1, TGIF1, PTPRM, LOC124904242, ANKRD12, NDUFV2-AS1, AC006238.1, PIEZO2, IMPA2, ENSG00000289550, ENSG00000260302, SEH1L, CEP192, ENSG00000266969, ENSG00000267656, ZNF519,
MIB1, GATA6, GATA6-AS1, SLC35D4, TTC39C, CABYR, TAF4B, CDH2, DSG2, AC021549.1, TRAPPC8, AC009831.1, RNF125, ENSG00000263917, NOL4, AC104985.2, ZNF397, TPGS2, KIAA1328, AC068688.1, SETBP1-DT, KATNAL2, SMAD2, DYM, C18orf32,
AC100778.3, MIR1539, LIPG, ENSG00000266997, ME2, C18orf54, STARD6, WDR7, TXNL1, NARS1, NEDD4L, LMAN1, RELCH, PIGN, ZCCHC2, VPS4B, DOK6, LINC01910, ADNP2, MIER2, TPGS1, ENSG00000266933, BSG, POLRMT, FGF22,
PTBP1, AC005379.1, CNN2, GPX4, STK11, MIDN, ENSG00000288704, CIRBP, CIRBP-AS1, FAM174C, PWWP3A, GAMT, APC2, REEP6, PCSK4, PLK5, AC027307.1, MBD3, TCF3, REXO1, AP3D1, OAZ1, ENSG00000273734, GADD45B, GNG7,
SLC39A3, ENSG00000267001, THOP1, ZNF555, ZNF556, ZNF57, ZNF77, ENSG00000288906, TLE6, GNA11, SMIM24, DOHH, MFSD12, AC005786.2, HMG20B, CACTIN, PIP5K1C, MRPL54, DAPK3, PIAS4, ZBTB7A, CREB3L3, YJU2, ENSG00000280247, MPND,
CHAF1A, HDGFL2, AC011498.1, PLIN4, PLIN5, TIPE1, FEM1A, AC005523.1, ENSG00000290068, PLIN3, UHRF1, KDM4B, PTPRS, RFX2, MLLT1, ALKBH7, KHSRP, SLC25A23, ENSG00000269546, TRIP10, GPR108, ENSG00000269761, ENSG00000283679, XAB2, PET100,
ENSG00000268400, PRR36, TIMM44, AC010336.8, ELAVL1, ENSG00000289255, KANK3, RAB11B, MIR4999, RAB11B-AS1, MARCHF2, ZNF559, ZNF559-ZNF177, ZNF561, ZNF561-AS1, PIN1, PIN1-DT, MRPL4, ICAM4-AS1, RAVER1, AC114271.1, TYK2, MIR1238, CDKN2D, SLC44A2,
ILF3, ILF3-DT, DNM2, MIR638, TMED1, C19orf38, SPC24, RAB3D, TMEM205, CCDC159, SWSAP1, AC024575.1, PRKCSH, ODAD3, ECSIT, CNN1, ZNF627, ZNF833P, ENSG00000289985, ZNF823, ZNF441, ZNF491, AC008543.5, ZNF440, ZNF439,
ZNF69, ZNF700, ENSG00000267179, ZNF763, ZNF433-AS1, ENSG00000286098, ZNF433, ENSG00000257355, ZNF878, ZNF844, ENSG00000214189, ENSG00000290812, ZNF20, ENSG00000213297, ZNF625, ZNF136, ZNF44, ZNF563, ZNF442, ZNF443, ENSG00000268870, ZNF709, ENSG00000269755, ENSG00000196826, ZNF564,
ZNF791, ZNF490, MAN2B1, WDR83, TNPO2, GET3, JUNB, RNASEH2A, RTBDN, GCDH, CALR, NFIX, YJU2B, ZSWIM4, DCAF15, RFX1, AC022098.4, PRKACA, ASF1B, ADGRL1-AS1, AC011509.1, DDX39A, GIPC1, DNAJB1, TECR,
MIR639, HACL2, AKAP8, AC005785.1, ENSG00000269516, CYP4F3, CYP4F12, CYP4F2, CYP4F11, OR1AB1P, RAB8A, FAM32A, C19orf44, CALR3, SLC35E1, LOC105372295, TMEM38A, SMIM7, ENSG00000268790, OCEL1, BABAM1, ENSG00000269307, ABHD8, MRPL34, DDA1,
GTPBP3, BST2, BISPR, MVB12A, AC010319.3, SLC27A1, FCHO1, RPL18A, ARRDC2, ENSG00000273654, MAST3, MPV17L2, RAB3A, AC005759.1, LSM4, PGPEP1, GDF15, ISYNA1, FKBP8, KXD1, COPE, DDX49, SUGP2, SLC25A42, TMEM161A,
ENSG00000213999, ENSG00000064489, RFXANK, BORCS8, ZNF101, ZNF14, ZNF253, ZNF93, ZNF682, ZNF90, ZNF486, ZNF737, ZNF626, ENSG00000269110, ZNF66, ZNF85, ENSG00000289297, ZNF430, ZNF714, ZNF431, ZNF708, ZNF738, ZNF493, ZNF429, AC123912.1
